Gene set: chromatin assembly or disassembly
Species: Homo sapiens
Database: Harmonizome dataset GO Biological Process Annotations 2015
Description: The formation or destruction of chromatin structures. (Gene Ontology, GO_0006333)
Link: http://amigo.geneontology.org/amigo/term/GO:0006333
Set type: biological process

Genes (62):
UBN1 HELLS CENPW RBBP7 CENPK KNL1 CENPA CENPH H1-3 MIS18A ITGB3BP H1-4 TP53 RUVBL1 NASP CTCF CENPV CENPP OIP5 MTA2 MIS18BP1 BAZ2A HDAC8 IPO4 HMGA1
ATRX H1-2 CENPM CENPL HJURP CENPO RSF1 BAHD1 CENPQ BAZ1B CHD3 RBBP4 HMGA2 CDAN1 NPM1 M1AP STRA13 ASF1B H1-8 ASF1A PAF1 CENPT CHAF1B CENPN CABIN1
TNRC18 CHAF1A CENPU CDKN2A NOC2L CENPC HIRA HIRIP3 HAT1 CENPI SMARCA5 SUV39H2
